TEKT4 (Homo sapiens): relations recorded in MSigDB transcription factor motif sets

TEKT4 has its expression controlled by GTF2A1; GTF2A2; MIF.